Organism: Mus musculus
Source: miEAA, miRWalk GO mature

microRNAs (1):
- mmu-miR-34b-5p

microRNA set: GO0022626 cytosolic ribosome
